# SAMD9

Organism: Homo sapiens
Source: Harmonizome dataset Pathway Commons Protein-Protein Interactions
Set type: interacting protein
Association: protein-protein associations from low-throughput or high-throughput protein-protein interaction data
Measurement: association by data aggregation

sterile alpha motif domain containing 9. This gene encodes a sterile alpha motif domain-containing protein. The encoded protein localizes to the cytoplasm and may play a role in regulating cell proliferation and apoptosis. Mutations in this gene are the cause of normophosphatemic familial tumoral calcinosis. Alternate splicing results in multiple transcript variants that encode the same protein.[provided by RefSeq, Jul 2010] (NCBI Entrez Gene Database, 54809)

Genes (2):
EEA1, UBC

Link: http://www.ncbi.nlm.nih.gov/gene/54809
